Gene list: SLC34A2
Species: Homo sapiens
Database: Harmonizome dataset Pathway Commons Protein-Protein Interactions
Description: solute carrier family 34 (type II sodium/phosphate cotransporter), member 2. The protein encoded by this gene is a pH-sensitive sodium-dependent phosphate transporter. Phosphate uptake is increased at lower pH. Defects in this gene are a cause of pulmonary alveolar microlithiasis. Three transcript variants encoding two different isoforms have been found for this gene. [provided by RefSeq, May 2010] (NCBI Entrez Gene Database, 10568)
Link: http://www.ncbi.nlm.nih.gov/gene/10568
Set type: interacting protein
Association: protein-protein associations from low-throughput or high-throughput protein-protein interaction data
Measurement: association by data aggregation

Genes (33):
ACTN2, AKAP9, ARCN1, CAMK2A, CAMK2B, CAMK2D, CAMK2G, COPA, COPB1, COPB2, COPE, COPG1, COPG2, COPZ1, DHX15, DHX16, DHX33, DHX38, DHX40, DHX8, DLG4, DNHD1, ERBB4, FUOM, GBA1,
GRIN1, GRIN2A, GRIN2B, GRIN2C, GRIN2D, NEFL, NUDCD1, VWA8
